Organism: Mus musculus
Source: Enrichr library MGI Mammalian Phenotype Level 4 2024
Set type: genes associated with a phenotype
Resource: http://www.informatics.jax.org/

Genes (18):
Add2 Ahsp Ank1 Ccne1 Cd59a Epb41 Fermt3 Hbb Ppp1r15a Rhbdf1 Samd9l Slc7a1 Spta1 Sptb Steap3 Tmprss6 Vps13a Blm

Gene list: Anisopoikilocytosis MP:0002641
